hypogonadotropic hypogonadism 6 with or without anosmia
Rattus norvegicus, Rat Genome Database disease ontology annotations

A hypogonadotropic hypogonadism that is characterized by autosomal dominant inheritance and has material basis in heterozygous mutation in the FGF8 gene on chromosome 10q24, sometimes in association with mutation in another gene.

Identifier: DOID:0090086
Synonyms: FGF8-RELATED CONDITION; HH6
Parent terms: is a autosomal dominant disease; is a hypogonadotropic hypogonadism
Evidence codes: ISO sequence orthology

Genes annotated directly (1):
- Fgf8 (fibroblast growth factor 8): ISO from OMIM; ISO from ClinVar PMID:17360555
